Organism: Homo sapiens
Source: DisGeNET, curated associations
Class: Disease or Syndrome

Associated genes (7):
- CCND2 (cyclin D2): score 0.30; CTD; 1 papers
- THAS (thoracoabdominal syndrome): score 0.30; CTD; 1 papers
- SIN3A (SIN3 transcription regulator family member A): score 0.30; CTD; 1 papers
- HYDIN (HYDIN axonemal central pair apparatus protein): score 0.30; CTD; 2 papers
- IFT122 (intraflagellar transport 122): score 0.30; CTD; 1 papers
- CCDC88C (coiled-coil and HOOK domain protein 88C): score 0.30; CTD; 0 papers
- CRPPA (CDP-L-ribitol pyrophosphorylase A): score 0.30; CTD; 1 papers

Disease: Hydrocephalus Ex-Vacuo
UMLS: C0270720
